# negative regulation of binding of sperm to zona pellucida

Organism: Gallus gallus
Source: Gene Ontology annotations
Aspect: biological process
Evidence codes: ISS sequence or structural similarity

Any process that stops, prevents or reduces the frequency, rate or extent of binding of sperm to the zona pellucida.

Genes annotated directly (1):
- LOC423176 (astacin like metalloendopeptidase 1): involved in, ISS PMID:22472438

Identifier: GO:2000360
Parent terms: is a negative regulation of cellular process; is a negative regulation of reproductive process; is a regulation of binding of sperm to zona pellucida
Regulates: negatively regulates binding of sperm to zona pellucida
